Organism: Homo sapiens
Source: ChEA3 tissue library, retina
Content: genes co-expressed with the factor in samples of this tissue

Co-expressed genes (300):
CFAP47, ZNF544, RIMS2, SFMBT2, RALGAPA1, WDR7, USH2A, ANKRD12, CAMSAP1, ULK4, HECTD1, DISC1, RBP3, SYDE2, DENND4A, SLC4A7, SV2B, BBS9, FMN1, AGTPBP1, FAM169A, THSD7B, PCDH15, ZNF782, VWA8,
FSBP, CEP192, STPG2, RAD54B, MAP3K1, AIPL1, ZNF564, CEP112, DMD, ANO2, YPEL2, CATSPERT, RP4-791K14.2, AQP4, TULP4, SLC4A10, CCDC7, GUCY2F, GUCA1B, TIGD4, DNAAF11, RASSF2, OR5P3, CNKSR2, AL356053.1,
TMEM215, EXOC6, PHLPP2, SCAPER, ZNF880, DNAH7, GUCY2D, PRELID2, FSCN2, CCSER1, TMEM232, TTBK2, LYST, RIMS1, LRRC37A15P, ITPR2, CHD9, THSD1, PDE6A, CACNA1F, PARGP1, GNB1, LIFR, TF, WDR20,
HIPK3, ZPBP, GLUL, FAM171B, DGKE, IMPG1, DPY19L1P1, PLCH2, GPR37, FBXL17, PRPH2, ABCD2, PDE6B, BRWD1, LMTK2, RGS9, MINAR1, SLC25A25, ARL13B, RP11-582E3.4, CDKL4, KRT8P46, AC007389.1, TRAJ38, CPEB3,
ZC3H6, ZDHHC2, TRAJ44, PDE8A, PNRC1, KCNV2, HOOK1, CEACAM16, GPR160, CA2, SYNPR, OMA1, SETD3, RP3-400B16.2, ZNF800, ABCA4, ELOVL4, TTC39C, WNK3, TRPC1, WDR47, ROM1, SAG, NKAPL, ACSL6,
EGF, TMEM196, CADM2, TRAJ45, CNGA1, IGSF11, LNP1, KLHL34, ZNF543, TJP2, TRAPPC8, KCNA5, XIAP, LHFPL3, MTMR7, SOWAHA, KLHL8, TMED4, C1orf141, NRL, LIN7C, TMEM237, FGD4, SNX29, TRAJ46,
TRAJ39, EML6, FABP12, GABRA1, OXR1, TLCD5, AL513412.1, CCSAP, CDK13, LRIT1, LRRC39, PLA2G12B, RP11-849F2.7, KIAA0513, MYNN, RP5-1136G13.1, SERINC4, VPS37A, GDF10, SERPINI1, GAD1, MYO3A, OR3A2, DNAI7, TRAJ42,
BBS7, CLCN4, SYP, DYNC2H1, FRMPD2, RP11-667F9.1, SLC1A2, ARHGAP12, RS1, RNF170, ELSPBP1, BHLHE23, UNC119, BRD10, NFATC3, GABRG1, SLC12A5, TRDN, RP11-707M1.1, JAK2, SPTBN5, ZNF780B, CRY2, AC011330.5, CTNNA2,
NSFP1, IFT70A, ZBTB46, SSX2IP, GUCA1A, ATP6V1A, KCNH5, RP11-206L10.8, RRH, SYNE1, RP11-403I13.4, USH1C, CLUL1, RP11-476I15.6, PPP2R2B, PIWIL4, SPHKAP, ABHD17B, TRAJ19, DDB1, SIPA1L2, ACOX1, DLG4, GRK1, ARHGAP5,
SIK2, CPE, ARHGAP10, ZNF14, CT45A11P, TRAJ33, SCAF8, CCDC146, TRAJ26, FRMPD1, KRT18P33, TRAJ43, DNAJB14, KIAA1614, AKR1E2, NKIRAS1, RAX2, CNTN4, CRYM, DDC, ZNF805, UNC13B, TRAJ17, ATP8A2, HS6ST1,
LPGAT1, GRK4, RP11-382M14.1, GRK7, FUNDC2P3, LACTBL1, KRT222, PLCXD2, AC004076.9, DNAJC5, RP1, BMS1P7, TRAJ24, WDR17, ENO1P4, TIAM1, RP5-1187M17.10, ALMS1, SNRK, GPR179, DNM3, TRPV1, GALK2, EYS, RASD1,
RABGEF1, ARFGEF1, GAD2, CTD-2521M24.10, SAMD11, TASP1, RHO, HTR4, WBP2NL, DENND5B, SLC6A6, UNC13C, CACNB2, SLC9A6, SH3TC2, GNAT2, UBR3, PCP2, PCCA, TRAJ31, GPM6B, SERF1A, ACSL3, ANKAR, DHTKD1

Transcription factor: ZNF91 (zinc finger protein 91)
